syndromic X-linked intellectual disability Najm type
Drosophila melanogaster, Alliance of Genome Resources disease annotations

A syndromic X-linked intellectual disability characterized by severe intellectual disability, microcephaly with pontine and cerebellar hypoplasia that has material basis in heterozygous mutation or deletion in the CASK gene on chromosome Xp11.

Identifier: DOID:0060807
Synonyms: intellectual developmental disorder and microcephaly with pontine and cerebellar hypoplasia; Mental Retardation and Microcephaly with Pontine and Cerebellar Hypoplasia; MICPCH; MICPCH syndrome; MRXSNA; syndromic X-linked mental retardation, Najm type
Parent terms: is a syndromic X-linked intellectual disability; is a microcephaly
Evidence codes: IEA electronic annotation

Associated genes (3):
- CASK (CASK): implicated via orthology, IEA based on CASK (Hsa)
- dco (discs overgrown): implicated via orthology, IEA based on HRR25 (Sce)
- RpL10 (Ribosomal protein L10): implicated via orthology, IEA based on RPL10 (Sce)
